Relations of Homo sapiens BNC2 in MSigDB transcription factor motif sets, through Pathway Commons

BNC2 has its expression controlled by ALX1; AR; ATP12A; CDX2; CEBPA; CEBPB; CRX; ESRRA; FOXC1; FOXD3; FOXF2; FOXL1; FOXM1; FOXO4; GATA1; GATA3; GATA4; GFI1; HSF1; HSF2; IRF1; IRF2; IRF7; ITGAL; JUN.
BNC2 has its expression controlled by LEF1; LHX3; LMO2; MAF; MAZ; MEF2A; MEIS1; MYOD1; NF1; NKX2-1; NR1H4; NR3C1; ONECUT1; PAX8; PBX1; PITX2; POU1F1; POU2F1; POU3F1; POU3F2; POU6F1; RELA; REPIN1; RFX1; RUNX1.
BNC2 has its expression controlled by RXRB; SMAD4; SOX5; SOX9; SPI1; SRF; SRY; TBP; TCF3; TEF; TFAP4; TRAF4; VSX1; YY1; ZNF384.